positive regulation of calcium-mediated signaling
Candida albicans SC5314, Gene Ontology annotations

Any process that activates or increases the frequency, rate or extent of calcium-mediated signaling.

Identifier: GO:0050850
Synonyms: positive regulation of calcium-mediated signalling; up regulation of calcium-mediated signaling; up-regulation of calcium-mediated signaling; upregulation of calcium-mediated signaling
Parent terms: is a regulation of calcium-mediated signaling; is a positive regulation of intracellular signal transduction
Regulates: positively regulates calcium-mediated signaling
Aspect: biological process
Evidence codes: IEA electronic annotation

Genes annotated directly (2):
- MKC1 (mitogen-activated serine/threonine-protein kinase): acts upstream of or within, IEA
- MKK2 (mitogen-activated protein kinase kinase): acts upstream of or within, IEA
